Gene list: intestinal lumen
Species: Caenorhabditis elegans
Database: WormEnrichr library Anatomy GeneRIF
Set type: genes linked to the term through PubMed papers that mention both

Genes (25):
apg-1 ccm-3 cdf-2 dlg-1 elt-2 erm-1 ifc-2 lec-10 lec-6 let-363 nhx-2 ooc-5 pept-1 pgp-2 pgp-3 pgp-5 rab-11.1 sid-2 sma-5 ttm-1 unc-94 vha-20 vha-6 wrt-5 wts-1
